Gene list: Lichen planus
Species: Homo sapiens
Database: Enrichr library Jensen DISEASES
Set type: genes associated with a disease
Resource: http://diseases.jensenlab.org/

Genes (17):
MIR1293, LPP, PABPN1, CD4, DSG1, TCHHL1, TNF, IVL, IFNG, ICAM1, MIR578, CD40LG, CXCR3, MIR635, CD79A, CD8A, FLG
